# regulation of immune response

Organism: Homo sapiens
Source: Harmonizome dataset GO Biological Process Annotations 2015
Set type: biological process

Any process that modulates the frequency, rate or extent of the immune response, the immunological reaction of an organism to an immunogenic stimulus. (Gene Ontology, GO_0050776)

Genes (729):
A2M, ABI1, ABL1, ABR, ACOD1, ACTB, ACTG1, ACTR2, ACTR3, ADA, ADAM8, ADAR, ADCYAP1, ADORA2B, ADORA3, AGO1, AGO2, AGO3, AGO4, AIM2, AKT1, AKT1S1, ALOX15, AMBP, ANGPT1,
AP1G1, APLF, APOA1, APOA2, ARPC1A, ARPC2, ARPC3, ARPC5, ARRB2, ATF1, ATF2, ATG5, AZGP1, B2M, BAD, BAIAP2, BAX, BCAR1, BCL10, BCL2, BCL6, BCR, BIRC2, BIRC3, BLK,
BMX, BRK1, BST2, BTC, BTK, BTLA, BTN3A1, C1QA, C1QB, C1QBP, C1QC, C1R, C1RL, C1S, C2, C3, C3AR1, C4BPA, C4BPB, C5, C5AR1, C6, C7, C8A, C8B,
C8G, C9, CACNB3, CACNB4, CACTIN, CADM1, CARD11, CARD9, CARMIL2, CASP8, CASP9, CCL19, CCL5, CCR2, CCR7, CD14, CD160, CD19, CD1D, CD200, CD200R1, CD226, CD24, CD247, CD276,
CD28, CD300A, CD34, CD36, CD37, CD38, CD3D, CD3E, CD3G, CD4, CD40, CD40LG, CD46, CD55, CD59, CD74, CD79A, CD79B, CD80, CD81, CD86, CD8A, CD8B, CD96, CDC37,
CDC42, CDH1, CDK1, CDKN1A, CDKN1B, CFB, CFD, CFH, CFHR1, CFHR5, CFI, CFL1, CFP, CGAS, CHUK, CLC, CLCF1, CLEC7A, CLU, CNPY3, CNR1, COCH, COL3A1, COLEC12, CR1,
CR2, CREB1, CRHR1, CRK, CRP, CRTAM, CSK, CTLA4, CTSB, CTSG, CTSH, CTSK, CTSL, CTSS, CXADR, CXCL13, CYFIP2, CYLD, DHX58, DMBT1, DOCK1, DUSP10, DUSP3, DUSP4, DUSP6,
DUSP7, ECM1, EGF, EGFR, ELANE, ELK1, ELMO1, ELMO2, ENAH, ERAP1, ERBB2, ERBB3, ERBB4, EREG, EXOSC3, F2RL1, FADD, FCER1A, FCER1G, FCER2, FCGR1A, FCGR1BP, FCGR2A, FCGR2B, FCGR3A,
FCGRT, FCN1, FCN2, FCN3, FCRLB, FER, FERRY3, FES, FFAR2, FFAR3, FGF1, FGF10, FGF16, FGF17, FGF18, FGF19, FGF2, FGF20, FGF22, FGF23, FGF3, FGF4, FGF5, FGF6, FGF7,
FGF8, FGF9, FGFR1, FGFR2, FGFR3, FGFR4, FGR, FKBP1A, FOS, FOXF1, FOXJ1, FOXO1, FOXO3, FOXO4, FOXP3, FRS2, FYB1, FYN, FZD5, GAB1, GAB2, GATA3, GPLD1, GPRC5B, GPX1,
GPX2, GRAP2, GRB2, GSK3A, GSK3B, HBEGF, HCK, HCST, HFE, HLA-DMB, HLA-DPA1, HLA-DPB1, HLA-DQA2, HLA-DQB1, HLA-DQB2, HLA-DRA, HLA-DRB1, HLA-DRB3, HLA-DRB4, HLA-DRB5, HLA-E, HLA-F, HLA-G, HLX, HMOX1,
HPX, HRAS, HRG, HSP90AA1, HSP90AB1, HSP90B1, HSPD1, ICAM1, ICAM2, ICAM3, ICAM4, IDO1, IFI16, IFIH1, IFITM1, IFNA10, IFNA14, IFNA16, IFNA17, IFNA2, IFNA21, IFNA4, IFNA5, IFNA6, IFNA7,
IFNA8, IFNAR1, IFNAR2, IFNB1, IFNG, IFNGR1, IFNGR2, IFNK, IFNL1, IFNL2, IFNL3, IFNL4, IKBKB, IKBKE, IKBKG, IL10, IL12A, IL12B, IL12RB1, IL13, IL15, IL1B, IL2, IL20RB, IL21,
IL23A, IL23R, IL27, IL27RA, IL2RA, IL33, IL33R, IL4, IL4R, IL6, IL6ST, IL7R, INPP5D, INS, IRAK1, IRAK2, IRAK3, IRAK4, IRF1, IRF3, IRF4, IRF7, IRS1, IRS2, ITCH,
ITGA4, ITGAL, ITGAM, ITGB1, ITGB2, ITGB7, ITK, ITPR1, ITPR2, ITPR3, JAK1, JAK2, JAK3, JAML, JUN, KIR2DL1, KIR2DL2, KIR2DL3, KIR2DL4, KIR2DS1, KIR3DL1, KIR3DL2, KIT, KITLG, KL,
KLB, KLHL6, KLRC1, KLRD1, KLRG1, KRAS, KRT1, LAG3, LAMP1, LAT, LAT2, LAX1, LBP, LCK, LCP2, LGALS3, LGMN, LILRA1, LILRB1, LIME1, LIMK1, LSM14A, LTA, LY96, LYN,
MADCAM1, MALT1, MAP2K1, MAP2K2, MAP2K3, MAP2K4, MAP2K6, MAP2K7, MAP3K1, MAP3K7, MAPK1, MAPK10, MAPK11, MAPK14, MAPK3, MAPK7, MAPK8, MAPK9, MAPKAP1, MAPKAPK2, MAPKAPK3, MARCO, MASP1, MASP2, MAVS,
MBL2, MDM2, MED1, MEF2A, MEF2C, MICA, MICB, MIF, MLST8, MMP2, MNDA, MOV10, MR1, MS4A2, MTOR, MUL1, MYB, MYD88, MYH2, MYO10, MYO1C, MYO1F, MYO1G, NCK1, NCKAP1,
NCKAP1L, NCKIPSD, NCR1, NCR3, NDFIP1, NECTIN2, NFAM1, NFATC1, NFATC2, NFATC3, NFKB1, NFKB2, NFKBIA, NFKBIB, NLRC4, NLRC5, NLRP10, NLRP6, NLRX1, NOD1, NOD2, NR1H2, NR1H3, NR4A1, NRAS,
NRG1, NRG2, NRG4, NSD2, OLFM4, OTULIN, P2RX7, PAG1, PAK1, PAK2, PAK3, PARP9, PAXIP1, PDE4B, PDE4D, PDGFA, PDGFB, PDGFRA, PDGFRB, PDPK1, PELI1, PELI2, PGLYRP1, PGLYRP2, PGLYRP3,
PGLYRP4, PHLPP1, PHLPP2, PIAS1, PIGR, PIK3AP1, PIK3C3, PIK3CA, PIK3CB, PIK3CD, PIK3R1, PIK3R2, PIK3R4, PIK3R6, PLA2G1B, PLA2G6, PLCG1, PLCG2, PLD2, PLEKHA1, PLPP4, PLSCR1, POLR3B, POLR3C, POLR3D,
POLR3F, POLR3G, PPARG, PPP2R3C, PPP2R5D, PPP3CA, PPP3CB, PPP3R1, PRKCB, PRKCD, PRKCE, PRKCQ, PRKCZ, PRKD2, PROS1, PSEN1, PSEN2, PSMB4, PTEN, PTK2, PTPN1, PTPN11, PTPN2, PTPN22, PTPN6,
PTPRC, PVR, PYCARD, RABGEF1, RAC1, RAET1E, RAF1, RARA, RASGRP1, RBCK1, RC3H1, REG3G, RELA, RFTN1, RGCC, RICTOR, RIGI, RIPK1, RIPK2, RIPK3, RNF135, RNF31, RPS19, RPS27A, RPS6KA1,
RPS6KA2, RPS6KA3, RPS6KA5, RPS6KB2, RSAD2, S100A14, SAMHD1, SAMSN1, SARM1, SASH3, SELENOS, SELL, SEMA7A, SERPINB4, SERPINB9, SERPING1, SH2B2, SH2D1A, SH2D1B, SHC1, SIN3A, SIRT1, SKAP1, SLA2, SLC11A1,
SLC25A6, SMAD3, SNX4, SNX6, SOCS1, SOCS3, SOCS5, SOS1, SPG21, SPINK5, SPNS2, SPON2, SPPL2A, SPPL2B, SRC, STAT1, STAT2, STAT5A, STAT5B, STAT6, STING1, STK11, STOML2, STX4, STX7,
STXBP2, SUMO1, SUPT6H, SUSD4, SYK, TAB1, TAB2, TAB3, TANK, TBK1, TBX21, TEC, TEK, TGFB1, TGFB2, TGFB3, THEM4, THEMIS, THEMIS2, THOC1, THY1, TICAM1, TIRAP, TKFC, TLR1,
TLR10, TLR2, TLR3, TLR4, TLR5, TLR6, TLR7, TLR8, TLR9, TNF, TNFAIP3, TNFRSF13C, TNFRSF14, TNFRSF21, TNFSF13, TNFSF13B, TNFSF4, TNIP1, TNIP2, TNIP3, TNRC6A, TNRC6B, TNRC6C, TRAF2, TRAF3,
TRAF6, TRAFD1, TRAT1, TRIB3, TRIL, TRIM27, TRIM5, TRPM4, TSC2, TXK, TYK2, TYRO3, TYROBP, UBA52, UBB, UBC, UBE2D1, UBE2D2, UBE2D3, UBE2N, ULBP1, ULBP3, UNC13D, UNC93B1, USP18,
VAMP2, VAMP3, VAMP7, VAMP8, VASP, VAV1, VAV2, VAV3, VCAM1, VSIG4, VSIR, VTN, WAS, WASF2, WASL, WIPF1, WIPF2, WIPF3, WNT5A, XBP1, XCL1, XIAP, YES1, YWHAB, ZAP70,
ZBP1, ZBTB1, ZP3, ZP4

Link: http://amigo.geneontology.org/amigo/term/GO:0050776
